# persistent nasal fins

Organism: Mus musculus
Source: Mouse Genome Informatics, Mammalian Phenotype annotations of single-gene genotypes

failure of the nasal fins to rupture during development leading to choanal obstruction/atresia

Genes whose perturbation gives this phenotype (1):
- Aldh1a3 (aldehyde dehydrogenase family 1, subfamily A3): Aldh1a3<tm1.1Pcn>/Aldh1a3<tm1.1Pcn> PMID:14623956

Identifier: MP:0030181
Parent terms: is a abnormal nasal fin morphology
